adenyl nucleotide binding
Caenorhabditis elegans, Gene Ontology annotations

Binding to an adenyl nucleotide, an adenosine esterified with (ortho)phosphate.

Identifier: GO:0030554
Parent terms: is a purine nucleotide binding
Child terms with annotated genes: adenyl ribonucleotide binding (854); NADP binding (23); NAD binding (37)
Aspect: molecular function
Further genes annotated only to more specific terms: 907
Evidence codes: IEA electronic annotation

Genes annotated directly (1):
- ZK524.4 (SNF-related serine/threonine-protein kinase): enables, IEA
